INTS6 (Homo sapiens): relations recorded in curated interaction databases

INTS6 interacts with ABTB2 (BioGRID) [PMID 33961781]; ADAM32 (BioGRID) [PMID 33961781]; ANAPC15 (BioGRID) [PMID 33961781]; ANKRD50 (BioGRID) [PMID 33961781]; ATF1 (BioGRID) [PMID 29884807]; BBS7 (IntAct/BioGRID) [PMID 28514442, 33961781]; BMI1 (BioGRID) [PMID 24457600]; C7orf25 (IntAct) [PMID 37219487]; C9orf78 (BioGRID) [PMID 35241646]; CDC5L (IntAct/BioGRID) [PMID 20467437]; CTDP1 (BioGRID) [PMID 16239144]; CTDSP2 (IntAct/BioGRID) [PMID 26186194, 28514442, 33961781]; CUL3 (BioGRID) [PMID 35563538]; DDX24 (BioGRID) [PMID 26344197]; DHX15 (DIP) [PMID 18562274]; E2F3 (IntAct) [PMID 22157815]; EIF3A (IntAct) [PMID 17469741]; EIF4E (IntAct) [PMID 17469741]; EIF4G1 (IntAct) [PMID 17469741]; ERCC3 (DIP) [PMID 18562274]; ESR1 (IntAct/BioGRID) [PMID 31527615]; ESR2 (BioGRID) [PMID 29509190]; EZH1 (BioGRID) [PMID 33961781]; FAXC (BioGRID) [PMID 33961781]; FOXA1 (BioGRID) [PMID 30572598].
INTS6 interacts with FUS (BioGRID) [PMID 29884807]; GTF2B (DIP) [PMID 18562274]; GTF2F2 (DIP) [PMID 18562274]; GTF2H1 (DIP) [PMID 18562274]; H2BC21 (BioGRID) [PMID 35271311]; H4C1 (BioGRID) [PMID 30804502]; H4C11 (BioGRID) [PMID 30804502]; H4C12 (BioGRID) [PMID 30804502]; H4C13 (BioGRID) [PMID 30804502]; H4C14 (BioGRID) [PMID 30804502]; H4C15 (BioGRID) [PMID 30804502]; H4C16 (BioGRID) [PMID 30804502]; H4C2 (BioGRID) [PMID 30804502]; H4C3 (BioGRID) [PMID 30804502]; H4C4 (BioGRID) [PMID 30804502]; H4C5 (BioGRID) [PMID 30804502]; H4C6 (BioGRID) [PMID 30804502]; H4C8 (BioGRID) [PMID 30804502]; H4C9 (BioGRID) [PMID 30804502]; HNRNPL (BioGRID) [PMID 28611215]; INTS1 (DIP/BioGRID) [PMID 18562274, 20133760, 34004147]; INTS10 (DIP/BioGRID) [PMID 16239144, 18562274, 20133760, 34004147]; INTS11 (BioGRID) [PMID 20133760, 34004147]; INTS12 (DIP/BioGRID) [PMID 18562274, 20133760, 34004147]; INTS13 (BioGRID) [PMID 20133760, 34004147].
INTS6 interacts with INTS14 (IntAct/BioGRID) [PMID 20133760, 26496610]; INTS15 (BioGRID) [PMID 20133760]; INTS2 (DIP/BioGRID) [PMID 18562274, 20133760, 34004147]; INTS3 (IntAct/BioGRID) [PMID 20133760, 23986477, 28514442, 33434574, 33961781, 34004147]; INTS4 (BioGRID) [PMID 20133760, 34004147]; INTS5 (BioGRID) [PMID 20133760, 34004147]; INTS6L (BioGRID) [PMID 20133760]; INTS7 (BioGRID) [PMID 20133760, 34004147]; INTS8 (BioGRID) [PMID 20133760, 34004147]; INTS9 (BioGRID) [PMID 20133760, 34004147]; KCNA2 (BioGRID) [PMID 33961781]; KCNA4 (BioGRID) [PMID 33961781]; LINC02910 (BioGRID) [PMID 33961781]; LRP1 (IntAct/BioGRID) [PMID 28514442, 33961781]; MCM7 (IntAct/BioGRID) [PMID 17310990]; MED17 (DIP) [PMID 18562274]; MED27 (DIP) [PMID 18562274]; MOV10 (BioGRID) [PMID 22658674]; NABP1 (IntAct/BioGRID) [PMID 26496610]; NABP2 (BioGRID) [PMID 20133760, 23986477, 33961781]; NAIF1 (BioGRID) [PMID 20133760]; NCBP1 (IntAct) [PMID 17469741]; NELFA (DIP) [PMID 18562274]; NELFB (DIP) [PMID 18562274]; NELFCD (DIP) [PMID 18562274].
INTS6 interacts with NELFE (DIP) [PMID 18562274]; NTRK1 (BioGRID) [PMID 25921289]; NXF1 (BioGRID) [PMID 22658674]; OLFM4 (IntAct/BioGRID) [PMID 26186194, 28514442, 33961781]; PHIP (BioGRID) [PMID 31753913]; PLEKHA4 (BioGRID) [PMID 31091453]; POLR2A (DIP/BioGRID) [PMID 18562274, 20133760, 34004147]; POLR2B (DIP/BioGRID) [PMID 18562274, 20133760, 34004147, 35271311]; POLR2C (IntAct/DIP/BioGRID) [PMID 18562274, 20133760, 34004147, 34079125]; POLR2D (BioGRID) [PMID 20133760]; POLR2E (DIP/BioGRID) [PMID 18562274, 20133760, 34004147, 35271311]; POLR2F (BioGRID) [PMID 35271311]; POLR2G (BioGRID) [PMID 20133760]; POLR2H (DIP/BioGRID) [PMID 18562274, 20133760]; POLR2J (DIP/BioGRID) [PMID 18562274, 20133760]; POLR2K (BioGRID) [PMID 35271311]; POLR2L (BioGRID) [PMID 20133760]; PPP1CB (BioGRID) [PMID 20133760]; PPP1CC (BioGRID) [PMID 34004147]; PPP2CA (IntAct/BioGRID) [PMID 20133760, 26496610, 28330616, 34004147, 35271311]; PPP2CB (IntAct/BioGRID) [PMID 20133760, 26496610, 34004147]; PPP2R1A (IntAct/BioGRID) [PMID 20133760, 26496610, 28330616, 34004147]; PPP2R1B (BioGRID) [PMID 20133760, 34004147]; PRMT5 (DIP) [PMID 18562274]; PROZ (IntAct/BioGRID) [PMID 28514442, 33961781].
INTS6 interacts with PTPA (BioGRID) [PMID 34004147]; RANBP2 (IntAct) [PMID 37219487]; RECQL5 (DIP) [PMID 18562274]; RIGI (BioGRID) [PMID 32513696]; RNF113A (BioGRID) [PMID 35819319]; RPA1 (BioGRID) [PMID 24332808]; RPA2 (BioGRID) [PMID 24332808]; RPA3 (BioGRID) [PMID 24332808]; RYBP (IntAct) [PMID 34316702]; S100A2 (BioGRID) [PMID 33961781]; S100A6 (BioGRID) [PMID 33961781]; S100B (BioGRID) [PMID 33961781]; S100P (BioGRID) [PMID 33961781]; SCARA3 (IntAct/BioGRID) [PMID 26186194, 28514442, 33961781]; SEM1 (BioGRID) [PMID 16239144, 35271311]; SHMT2 (BioGRID) [PMID 22658674]; SSRP1 (BioGRID) [PMID 35271311]; STAT2 (BioGRID) [PMID 33961781]; SUPT5H (DIP/BioGRID) [PMID 18562274, 35271311]; SUPT6H (DIP) [PMID 18562274]; TAF1 (BIND) [PMID 12808131]; TBL1Y (IntAct/BioGRID) [PMID 28514442, 33961781]; TCEA1 (DIP) [PMID 18562274]; TIPARP (BioGRID) [PMID 35439318]; TKT (BioGRID) [PMID 33961781].
INTS6 interacts with TOP1 (BioGRID) [PMID 35271311]; TRIM25 (BioGRID) [PMID 29117863]; TRIM67 (BioGRID) [PMID 36215168]; UBE2I (BioGRID) [PMID 34133714]; UPF1 (IntAct) [PMID 17469741]; UPF2 (IntAct) [PMID 17469741]; UQCR11 (BioGRID) [PMID 33961781]; ZMYND8 (BioGRID) [PMID 20133760]; ZNF592 (BioGRID) [PMID 20133760]; ZNF687 (BioGRID) [PMID 20133760]; ZRANB1 (BioGRID) [PMID 35944360].
INTS6 is in a complex with BRCA2 (CORUM) [PMID 16239144]; INTS1 (IntAct/CORUM) [PMID 14681455, 16239144, 32647223, 32697989, 33548203]; INTS10 (IntAct/CORUM) [PMID 14681455, 16239144, 32647223, 32697989, 33548203]; INTS11 (IntAct/CORUM) [PMID 14681455, 16239144, 32647223, 32697989, 33548203]; INTS12 (IntAct/CORUM) [PMID 14681455, 16239144, 32647223, 32697989, 33548203]; INTS13 (IntAct) [PMID 14681455, 32647223, 32697989, 33548203]; INTS14 (IntAct) [PMID 14681455, 32647223, 32697989, 33548203]; INTS2 (IntAct/CORUM) [PMID 14681455, 16239144, 32647223, 32697989, 33548203]; INTS3 (IntAct/CORUM) [PMID 14681455, 16239144, 32647223, 32697989, 33548203]; INTS4 (IntAct/CORUM) [PMID 14681455, 16239144, 32647223, 32697989, 33548203]; INTS5 (IntAct/CORUM) [PMID 14681455, 16239144, 32647223, 32697989, 33548203]; INTS7 (IntAct/CORUM) [PMID 14681455, 16239144, 32647223, 32697989, 33548203]; INTS8 (IntAct/CORUM) [PMID 14681455, 16239144, 32647223, 32697989, 33548203]; INTS9 (IntAct/CORUM) [PMID 14681455, 16239144, 32647223, 32697989, 33548203]; LENG8 (CORUM) [PMID 16239144]; POLR2A (CORUM) [PMID 16239144]; POLR2B (CORUM) [PMID 16239144]; SAC3D1 (CORUM) [PMID 16239144]; SEM1 (CORUM) [PMID 16239144].